Disease: aspergillosis
Species: Homo sapiens
Database: Alliance of Genome Resources disease annotations
Description: An opportunistic mycosis that involves a spectrum of diseases of humans and animals caused by members of the genus Aspergillus infecting lungs, brain, kidney, heart, bone, eyes, sinuses, skin and gastrointestinal tract. It is a serious illnesses in people with a weakened immune system.
Identifier: DOID:13564
Synonyms: aspergilloses; infection due to Aspergillus
Parent terms: is a allergic disease; is a opportunistic mycosis; is a Fungal Lung Diseases; is a Hyalohyphomycosis
Child terms with annotated genes: invasive aspergillosis (26)
Evidence codes: IAGP association of genotype and phenotype; IDA direct assay; IEA electronic annotation; IEP expression pattern; IMP mutant phenotype

Associated genes (11):
- S100B (S100 calcium binding protein B): implicated, IAGP PMID:22114731
- IL15 (interleukin 15): implicated, IAGP PMID:16893395
- PTGDR2 (prostaglandin D2 receptor 2): marker via orthology, IEA based on Ptgdr2 (Rno)
- CLEC1A (C-type lectin domain family 1 member A): implicated, IAGP
- TLR1 (toll like receptor 1): implicated, IAGP PMID:16461792
- TLR6 (toll like receptor 6): implicated, IAGP PMID:16461792
- CD209 (CD209 molecule): implicated, IMP PMID:21381282
- CLEC7A (C-type lectin domain containing 7A): implicated, IAGP
- AGER (advanced glycosylation end-product specific receptor): implicated, IAGP PMID:22114731
- CRP (C-reactive protein): marker, IEP PMID:20879853
- CHIT1 (chitinase 1): implicated, IDA PMID:32184111

Further genes annotated to more specific terms (24):
- BPI (bactericidal permeability increasing protein)
- CCL17 (C-C motif chemokine ligand 17)
- CCL2 (C-C motif chemokine ligand 2)
- CFTR (CF transmembrane conductance regulator)
- CHIA (chitinase acidic)
- CXCL8 (C-X-C motif chemokine ligand 8)
- CXCR3 (C-X-C motif chemokine receptor 3)
- CYP2C19 (cytochrome P450 family 2 subfamily C member 19)
- DENND1B (DENN domain containing 1B)
- FGF2 (fibroblast growth factor 2)
- HLA-DQB1 (major histocompatibility complex, class II, DQ beta 1)
- HLA-DRB1 (major histocompatibility complex, class II, DR beta 1)
- IGHE (immunoglobulin heavy constant epsilon)
- IL1A (interleukin 1 alpha)
- IL1B (interleukin 1 beta)
- ITIH4 (inter-alpha-trypsin inhibitor heavy chain 4)
- LBP (lipopolysaccharide binding protein)
- MBL2 (mannose binding lectin 2)
- PLAT (plasminogen activator, tissue type)
- PTX3 (pentraxin 3)
- TLR4 (toll like receptor 4)
- TLR9 (toll like receptor 9)
- TNFRSF1A (TNF receptor superfamily member 1A)
- VEGFA (vascular endothelial growth factor A)
